Organism: Drosophila melanogaster
Source: FlyBase gene groups

Members (5):
CG1607, JhI-21, gb, sbm, mnd

Gene group: L-type amino acid transporters (LAT)
Identifier: FBgg0000693
Parent terms: subgroup of Slc7 family of amino acid transporters (SLC7)
